phosphoacetylglucosamine mutase activity
Xenopus tropicalis, Gene Ontology annotations

Catalysis of the reaction: N-acetyl-alpha-D-glucosamine 1-phosphate = N-acetyl-D-glucosamine 6-phosphate.

Identifier: GO:0004610
Parent terms: is a intramolecular phosphotransferase activity
Aspect: molecular function
Evidence codes: IBA biological aspect of ancestor; IEA electronic annotation

Genes annotated directly (1):
- pgm3 (phosphoglucomutase 3): enables, IEA; IBA
